ARID1B (AT-rich interaction domain 1B)
Homo sapiens, ChIP-Atlas target genes

Method: ChIP-seq peaks within 1 kb of the transcription start site, averaged over public experiments; at most 1,000 genes are listed

Genes ranked by mean peak score (1000):
YJU2 MOB1B CHPT1 CMIP RUNX1T1 VILL RFX1 C21orf58 HDAC6 ST6GAL1 TCP11L2 BNIP3L MAN2A2 MARCHF2 PTMS CRKL PPOX CHCHD2 FKBP8 FABP6 GYPB BLVRB USP6NL RABEP2 DNAJB2
SAMD4A GYPE CAP2 IL1R1 HERC1 HMBS SLFN14 SPMIP8 HEPH ERMAP IL33R LYL1 PCIF1 NFE2 ZSCAN31 PLSCR2 CASS4 KYAT1 RIPOR3 C3orf86P S100Z SACK1A KIAA1586 WRN SPINK4
TMEM9 PI16 UROD CCRL2 BTNL10P PRR5 CNKSR3 ZNF451 SLC25A37 TFR2 TMBIM1 LATS1 GPHRA TBX19 STAT6 FKBP4 GUK1 TLE2 CA1 GYPA CPQ TMCC2 POLM GP6 OBSL1
GREB1 SDE2 TMEM87B AP1M1 INHA GP1BB PITHD1 SLC26A8 CD59 DHX9 LAMC1 GRAP2 ENKUR ADAMTSL5 TMEM64 RHOT1 SPECC1 MYO1C HLTF DDIT4 USP31 RHBDD1 FAM178B CAT CECR2
POLR3B OR52A1 UNKL ATG4D PCYT1A FOXO3 GPHRB ZNF510 ICAM2 TAL1 SPATA2 BLCAP TMPPE GLB1 KRT8 SPI1 GTF2IRD2B CEP68 PKHD1L1 WNK4 CAB39 DMRT2 MTRNR2L2 KMT5A MAP1LC3B2
AQP8 KAT5 SLC38A8 BRI3BP PFDN4 MORC3 TRIB1 UBASH3A PRPSAP1 RUSF1 TTC39A NFYC SLC45A4 SLC5A11 NCOA4 FNBP1L RAB3IL1 CASP7 HEMGN TIMM10 DMTN ABCC5 STK40 CCDC88C HMX3
FOXK1 ZNF165 GSN AXL USP22 LRP6 NPAT ATM ATP2C1 MCF2L CABLES2 S100A13 CHTOP ZNF335 CRYAB AIG1 MYL12A PRXL2B SFRP5 MST1 RAB11B DYNC2I2 NBN UPF1 TMCC1
DHRS12 ING5 NNMT ABCB6 TPT1 EPB42 CASC3 RILP POU3F2 HK1 CEP85L KEL LINC02905 SLC14A1 GPR146 YWHAH-AS1 ASIC4 PCGF5 UBXN8 H2AZ2 ZNF202 GSE1 CTNNA2 DHRS9 EPC1
PPP2R2A PPP1R15A GAL3ST4 AGO1 TRIM33 CD33 SCN9A PTMA PCCB TMEM248 NCOA1 TMCC3 MTHFD2 ANK1 RHCE SLC39A3 NDEL1 MANEAL CSDE1 VPS26C VWA7 SF1 ISG20 COX7A2L MYO18A
FTH1 C5AR2 KANSL1 DAAM1 PIK3R3 IKBKG ZNF93 PTGS1 S100A2 KLF7 RABGAP1L HMGN1 ABCF3 MS4A6A GAS6 AFF1 HNRNPH1 TNFAIP8 ILF3 IBA57 ACIN1 KRTCAP3 TRIM6-TRIM34 TRIM6 NFKBIA
BRAF BCLAF1 ARCN1 FBXO34 RFT1 NADK CS CNOT6 CLASP2 MIB2 ELOVL1 PCGF3 DAZAP2 TMC6 H2BC15 H2AC15 EZH1 LSM14A USP9X ALDH3B1 GRAMD1A ARFGEF2 SUV39H1 BROX AIDA
TRAPPC3 MAPK1IP1L MAP7D1 SEC62 CIC CDON AKAP1 EHBP1L1 NAB2 ZNF3 FBP1 CYP4F11 TFF1 GSTO1 UBE2I DUXB GBA1 PPP2CA TM9SF4 MSH3 DYNC1LI1 LBR PTP4A1 SRCAP LOC730183
USP48 SPTBN4 LARP1 RAD23B MYL12B EIF2S2 RPS19 APPBP2 FAM53C CDC25C NKIRAS1 ALKBH7 FLCN TSC1 GFI1B CLIC2 LOC388282 DECR1 ATXN7L2 NACC1 MPZL3 ZNF217 SRSF6 SLC25A45 SMARCC1
TIGD5 SIAH1 EEF1D SCAF8 AHCYL1 EPS15 TNFRSF19 RCOR3 HIC2 LSR GOLGA3 ZNF219 INO80 KAT7 SGIP1 CCT2 EIF1 SLC18B1 ABCB8 ZNF274 ZKSCAN1 OSBP2 UTP25 SARAF VAMP5
GLYCTK EZR BRD7 SUN1 PAXBP1 FBL BICD2 HOMER1 TRA2B LY6E ESYT1 SMIM14 SFT2D3 H4C8 PRR3 CCNI MTRNR2L8 SNX16 EPC2 SS18L1 PSMA7 CHMP3 TMEM229B PLEKHH1 USP12
YWHAG BANP PEF1 HMGB1 UBXN10 PLA2G2C H4C15 H4C14 PRAME KIF21A STXBP6 GDF2 GSTA4 BCL6 HMGN2 LOC100287896 LIPT2 U2AF2 SPIDR GOLPH3 SUMO2 DHX15 TGOLN2 RNF223 UBE2L3
DHPS MCM7 AP4M1 TIMM44 DSN1 COQ7 TCAF2 NELFA NUP107 CALM2 THRAP3 FDXR PTOV1 HNRNPR SIRT4 SLC22A23 SEPTIN9 KRT18 CELSR3 KDM3A GSK3B CD2BP2 NOS3 HNRNPA0 DIS3L
GCK PPP5D1P CALM3 HTRA2 ACVR2B ELAC2 C14orf119 PTRHD1 CENPO CTNNA1 SAP130 AMOTL2 BRWD1 PSENEN ZFP1 MATCAP1 NECTIN2 SDHAF4 ELK4 BRPF1 RHBDD3 EWSR1 TREML2 TPD52L1 PKM
SRSF4 DUSP1 ZNF582 TCERG1 PARD6B IL40 ADARB1 NUP54 PPM1D YJU2B CYP1B1 ZYX MATR3 ZCCHC24 FBH1 KHDRBS1 DOK3 TRIP6 PSTK NDUFV1 MORF4L1 SKP1 GAB3 SYNPO HPN
PAIP2 FCHSD2 TP53INP2 TCFL5 STAU2 RBIS GPSM3 NCOA7 CCN1 PPP2R3B LATS2 PABPN1 ZNF766 DNAJB12 NR1D2 POFUT1 PLAGL2 IPO13 TRMT2A RANBP1 SLC25A36 RPS6KL1 ATAD2 IQSEC3 CDIPT
KLF1 TARDBP RBBP6 UBE2V2 METTL23 ANPEP EXPH5 ZC3H6 UFD1 CDC45 SYBU VWA2 PDXDC1 CYB5R3 RHEB MAPRE2 PLAAT5 LZTR1 NCOA3 MKLN1 FRAT1 ZNF292 KMT2A MAST4 ACVR1
TIMM13 SLC35E2B KIRREL2 HNRNPA3 TNPO1 SRSF5 YTHDF2 P2RX6 OR2AT4 DGCR8 EIF4B MAP3K2 LSM11 WDR48 SCN11A LUC7L2 SRSF1 FMC1-LUC7L2 FMC1 TMEM138 CYB561A3 CENPN PTBP1 PPIH USP32
ITM2A FCSK FBXO33 CFAP410 CCNL1 ZNF76 SEC22C SRSF2 MFSD11 RGS10 STON2 GCLM WDR1 TOMM40 SLC35E2A SPN RPLP1 TSLIG2 GDF11 CPOX MIS12 DERL2 PLK4 ZNF688 SCAND1
HNRNPL GATAD1 NUP155 ERAP1 ELOB TRMO HOMER2 FCRLB ZNF850 HNRNPD CXXC5 ZNF207 SDHAF2 MBNL1 HNRNPUL1 CPSF7 ANAPC15 ZFYVE28 KCNMB3 NUTM2E DDX5 ATXN2 ATL2 HNRNPDL CPSF6
CSE1L STRN3 AP4S1 ZNF24 CIMAP1B TNFRSF10B PDAP1 BUD31 SPATA1 GNG5 CCDC59 WDR6 SELENOW CAAP1 ADGRF3 MRPL42 SV2A ORAI3 HNMT GORASP2 DOHH BAG6 ZBTB25 DEK UBE2D3
ALDH1A2 HPS5 GTF2H1 DOK7 ANAPC11 ALYREF PSMG2 PAXIP1 MIF METTL1 EEF1AKMT3 CEP76 DDX59 DMTF1 UQCRQ GDF9 CPXM1 FEM1A EGR1 LMNA SETD1A ART4 TCAIM ST7 NFE2L2
PRRC2C POLR2J3 CNOT1 CAST PRRC2B CYTH2 BRPF3 FCER2 ZNF408 ARHGAP1 SSU72 CKS2 TUBA1A COL9A1 YY1 ZNF644 MARCHF7 PRPF40A DRC8 ARL6IP6 CCNG2 PPM1A NME6 ALG13 CARM1
FAM13B KHDC1L RBFOX2 SLC25A6 LRCH4 FBXO24 EXOSC10 GMNN TADA1 TNXB FOXO4 NUDCD3 LRRC37A3 ENOPH1 DUS3L ASNS QRICH1 HSPA9 HJURP TCF3 SFPQ RPL9 MICOS10-NBL1 MICOS10 LIAS
NCOA5 XPOT ARMC5 C1QTNF6 WDR81 PRSS16 PCBP1 EFTUD2 DNAAF19 IFRD1 SEC14L4 GATAD2A UBE2B CDKL3 ATXN2L ZNF574 RPP14 RB1CC1 PDE7A HTD2 FAM234A ANXA4 AAK1 MRM1 EP300
MEPCE F11R FYN H4C11 CDC42 BOD1 HEPACAM2 CWC25 ARIH1 SECISBP2 KEAP1 LRIG2 GTF2I USP15 RPL5 PPP1R13L POMK POLR1G YWHAB DYNC1LI2 CENPBD1P ZSCAN30 SUB1 BZW2 BMF
PGC FAM3C CNOT3 YWHAZ UTP18 MBTD1 UBQLN1 PSMC3 PSIP1 C2orf66 ZFP91 UFSP2 FAM110A OCIAD1 MBOAT7 KMT5B BPTF SMC3 AP1AR NDUFA2 IK EIF3A BACH1 TAF7 ZNF687
ZNF653 CALU ZMYM4 HEXIM2 COPS3 ACOT7 ARPP19 WDR74 P4HTM NBEAL2 EIF5A ATXN7 WARS2 RNF220 LANCL2 GNL1 DAB2 CEBPG RELT IQANK1 SACK1H ZNF791 ZNF490 DISP3 PNN
BCL7B SPATC1L RNF144A PCM1 LRATD2 TEX10 SBK3 JUND PTK2 NRAS IDI1 UBC M6PR KLRG1 CREM HDAC4 CLEC4M ZNF12 XRN2 OR8G2P ZNF566 PITPNA TPR ODR4 VCP
SPAG9 MAML1 MRPL55 KRT3 JMJD6 HSF1 BOP1 MTBP MRPL13 MED17 SREK1 RBM33 RBM12 CPNE1 PIP4K2B SYDE2 RNF138 HNRNPM VAMP3 TEAD3 ZNF518A MRTO4 EMC1 ATF3 UBE2R2
NDUFS5 ZNF8 XRCC6 DESI1 XBP1 ACYP2 TTC6 SLC39A6 FOXA1 CFAP99 CLTC RNF145 EIF4G2 TRUB2 PRMT2 COQ4 TMEFF1 CDCA7 RRAS IMMT FADD SLC44A2 SH2B3 GABPB1 KCTD9
CDCA2 RSF1 NEK2 GRSF1 AAMDC IFRD2 ENDOV TRIM37 LPXN EIF4A2 VARS1 H3-3B TPM4 TAX1BP3 MYBPHL MEF2A WDR43 SAMD4B DBT TSKU HECTD2 CNN2 RAC1 POU2F1 TMEM258
FEN1 DDX50 WDR4 TMEM18 SOCS5 MDM4 ZNF561 MAP4 PGAP2 CREBZF UNK ATP1A1 TAOK1 YWHAQ UBFD1 EARS2 CTNNB1 TRA2A SOS1 PCBP2 DEAF1 BCL2L13 PTPN14 NOL8 CENPP
CD164 MBTPS1 KMT2D APOBEC3C MED13 VIM RBM14-RBM4 RBM14 TIPARP RPS8 PSAP OSER1 SRP9 RPN2 MROH8 ERCC1 MAFG ADIPOR1 TCF12 STAM2 RPS3A UPF2 TMPRSS11F LOC389831 CZIB
HNRNPAB STXBP3 JMJD1C CYTH1 OR4F3 OR4F29 OR4F16 CMAS PPIL2 DYRK1A RBL1 ACSL1 SRRT ZNF487 HACL2 RNASEH1 PRKRA PJVK PAF1 TPRG1L SRSF7 HSP90AB1 FMN1 UBE2Z MIA3
RSL24D1 CDK11B SPAG17 ACTMAP UBE2M ZNF140 KCNRG RNF121 LOC100133315 CMTM6 PTP4A2 CIRBP CCNT1 UBXN6 RUFY3 NARS1 ASPSCR1 TCIRG1 CUL3 NOLC1 UQCRC2 BRD4 ATG101 OGFOD2 TMEM260
